Organism: Homo sapiens
Source: GenCC gene-disease validity submissions

Genes (1):
- FH (fumarate hydratase): definitive (autosomal dominant, Ambry Genetics); definitive (autosomal dominant, ClinGen) PMID:11865300 PMID:14632190; strong (autosomal dominant, Genomics England PanelApp); strong (autosomal dominant, Labcorp Genetics (formerly Invitae)) PMID:11248088 PMID:11865300; 4 more

Disease: hereditary leiomyomatosis and renal cell cancer
Identifier: MONDO:0007888
